LYN (LYN proto-oncogene, Src family tyrosine kinase)
Homo sapiens, KEA3, mentha library

Content: binding partners from mentha

Interacting proteins (193):
ABCE1, ABI1, ACSL3, ADAM15, ADAM22, ANGPT2, ANKRD54, ANLN, AR, ARHGAP19, BANK1, BCAR1, BLNK, BTK, CBL, CBLC, CBX6, CCDC8, CCNL2, CCP110, CD22, CD24, CD36, CD37, CD72,
CDH23, CDK1, CDK2, CDK4, CDKN1B, CENPV, CEP43, CEP97, CFAP91, CNOT10, CPT1A, CREBBP, CSF1R, CSF2RB, CSF3R, CSNK2B, CTLA4, CYP4V2, DDX21, DENND2C, DNA2, DOK1, DTL, DTX3, DUOXA1,
DVL2, E2F6, EGFR, ELAVL1, EPOR, ERO1A, EVL, FASLG, FBXO28, FCAR, FCGR2A, FCGR2B, FGFR2, FRS2, FSD1L, GAB1, GAB2, GAB3, GP1BB, GP6, GTPBP3, HBS1L, HCLS1, HNRNPK, HOXB5,
HOXC4, HSP90AA1, HSP90AB1, HSP90B1, HTR2A, IKBKG, IL1B, INPP5D, ITGA4, ITGB1, JAK2, KHDRBS1, KHDRBS2, KIT, KLC2, KYNU, LAMP2, LCK, LCP2, LIMA1, LNP1, LRRIQ3, LYN, MAP3K3, MAPK3,
MCL1, MCM7, MET, MME, MUC1, MYH9, NDFIP2, NEDD9, NFYB, NKAPL, NMT1, NTRK1, OCLN, OSBPL11, PAG1, PAK1, PAK2, PAN2, PDE4A, PDE4D, PECAM1, PIK3CG, PIK3R3, PLAUR, PLCG2,
PLEKHH2, PPP1R15A, PPP1R8, PRAM1, PRKCB, PRKDC, PRUNE2, PTK2, PTK2B, PTPN6, PTPRC, RASSF8, RBM11, RDX, RGS16, RIMS2, RNF180, RPL10, RPS6KB1, RPS6KB2, SCG3, SCIMP, SH2D1A, SH2D3C, SH2D4A,
SH3KBP1, SHC1, SKAP1, SKAP2, SLC12A4, SLC22A16, SLITRK4, SPESP1, SPHK2, SRC, STAT3, SVIL, SYK, TADA2A, TEC, TFDP3, TGDS, TMEM17, TMEM185A, TMX1, TNF, TNFSF12, TNK2, TP53, TPTE2,
TRAT1, TRIM28, TRIP10, TRPV4, TSNAX, TTYH3, TUBA1A, TUBB4A, TYK2, TYW1, UGP2, UHRF2, UNC119, YEATS4, ZCCHC7, ZNF189, ZNF423, ZNF577
